CELA3A (Homo sapiens): relations recorded in MSigDB transcription factor motif sets

CELA3A has its expression controlled by GATA1; MEF2A; MYOD1; REPIN1; TAL1; TCF3; TFAP4.